# ARL8B

Organism: Homo sapiens
Source: miEAA, NPInter mature

microRNAs (83):
- hsa-miR-103a-2-5p
- hsa-miR-1184
- hsa-miR-1229-3p
- hsa-miR-1251-5p
- hsa-miR-125b-2-3p
- hsa-miR-1299
- hsa-miR-130a-3p
- hsa-miR-130b-3p
- hsa-miR-145-3p
- hsa-miR-146a-3p
- hsa-miR-148a-3p
- hsa-miR-148b-3p
- hsa-miR-152-3p
- hsa-miR-15b-5p
- hsa-miR-16-1-3p
- hsa-miR-1825
- hsa-miR-183-3p
- hsa-miR-184
- hsa-miR-188-3p
- hsa-miR-1909-3p
- hsa-miR-193b-3p
- hsa-miR-195-3p
- hsa-miR-200b-3p
- hsa-miR-200c-3p
- hsa-miR-205-3p
- hsa-miR-2054
- hsa-miR-218-2-3p
- hsa-miR-27a-3p
- hsa-miR-301a-3p
- hsa-miR-301b-3p
- hsa-miR-3125
- hsa-miR-3143
- hsa-miR-3159
- hsa-miR-3163
- hsa-miR-3169
- hsa-miR-3170
- hsa-miR-3200-3p
- hsa-miR-338-3p
- hsa-miR-377-3p
- hsa-miR-380-3p
- hsa-miR-424-5p
- hsa-miR-429
- hsa-miR-4295
- hsa-miR-4314
- hsa-miR-4323
- hsa-miR-454-3p
- hsa-miR-495-3p
- hsa-miR-496
- hsa-miR-497-3p
- hsa-miR-501-3p
- hsa-miR-502-3p
- hsa-miR-503-3p
- hsa-miR-505-3p
- hsa-miR-509-3p
- hsa-miR-510-5p
- hsa-miR-518a-3p
- hsa-miR-518d-3p
- hsa-miR-518e-3p
- hsa-miR-518f-3p
- hsa-miR-519a-3p
- hsa-miR-519b-3p
- hsa-miR-519c-3p
- hsa-miR-520c-3p
- hsa-miR-522-3p
- hsa-miR-523-3p
- hsa-miR-526a-5p
- hsa-miR-527
- hsa-miR-548b-3p
- hsa-miR-548q
- hsa-miR-572
- hsa-miR-577
- hsa-miR-583
- hsa-miR-586
- hsa-miR-593-3p
- hsa-miR-601
- hsa-miR-620
- hsa-miR-629-3p
- hsa-miR-630
- hsa-miR-637
- hsa-miR-7-2-3p
- hsa-miR-758-3p
- hsa-miR-892a
- hsa-miR-940
